Gene set: intermediate stratum of r10BM
Species: Mus musculus (genes given as human orthologs)
Database: Harmonizome dataset Allen Brain Atlas Adult Mouse Brain Tissue Gene Expression Profiles
Set type: tissue
Association: gene-tissue associations by differential expression of gene across tissues
Measurement: gene expression by in situ hybridization

High expression (1394):
ABCB11, RPH3AL, NEK9, FKTN, MTF2, REEP5, PLK1, RBM3, NIPAL4, DNAJC3, DDX39A, NPC1L1, SLC16A10, BTF3L4, PLA2G10, RYR3, TM6SF1, TOP2A, UBQLNL, TRIM38, STARD4, ACTC1, FGFR2, ABCC2, STC1,
FGF13, UNC13C, MARCHF5, PYCR3, DENND5A, CYP26B1, SCNN1G, SLC35B2, ECSIT, CTBP1, SACK1H, TSC22D1, SLC5A1, ACTA2, DIP2A, BMPR2, CNIH3, GNG11, POU2F1, MRPL46, SGK2, CENPP, CDKN2B, GUK1, PNPLA7,
POLR3A, HOXB13, LMO4, SCUBE2, PADI1, CAST, PRR23A, TRAF5, CNOT6L, UBE2O, GJB1, ZNF76, RUNX1, NSMCE1, GJA8, GATM, SRPRB, TCF25, DCN, CALCB, GAB3, PSMB7, GALNT15, WEE2, LAMP1,
TNFRSF21, PDE4B, ZNF474, SCEL, UBE2G2, COPS5, TJP1, NLRP2, BTBD1, ARID1B, NOC3L, GJC3, AGPAT3, PTPN18, CCP110, APP, CDK5, IRAK1, SDR16C5, NFE2L2, CRADD, SLC25A25, RPL14, ZFAND5, SPRR1A,
FOXI1, PSMD14, EFNA3, GUCY1A2, JKAMP, GPR37, HES6, PTF1A, LGSN, HOXD4, EDIL3, CSTB, PLOD1, SDR39U1, GATA2, ZNRD2, IKZF1, GMFB, MIMS1, CCKAR, SPOPL, ENTREP1, SEMA4C, DTX1, SPEN,
SNAP91, FAM209B, FXR1, MSH6, CTSW, MED8, SOX10, SLCO3A1, VAPB, RABEP2, PTPRT, VDAC3, TMEM114, GRIN3B, PIGW, KRT32, CTDSPL, SLC25A31, LRRC8E, ENY2, BAZ2B, SPESP1, ABCA2, UTP6, NUDCD1,
BTK, TTLL9, SOD1, NALF1, PDK3, SMTNL2, SINHCAF, TTC34, DMXL1, ARHGAP44, GCNT3, CDC5L, METTL26, SFN, C2CD2, DISP2, CCDC47, CHMP2A, RARA, ASPN, MRPL39, DCT, H1-8, TAF13, NFYB,
PGF, PLEKHM1, TULP4, MOB3B, RAN, CLDN11, ELOVL1, BRAP, FUT4, PHKG2, LIG3, CREB3L1, RAB26, ZC2HC1A, MORF4L1, ACTA1, SRP72, ST3GAL3, CAMSAP3, MPZL2, CRYAB, SIN3A, GALNT12, RANBP1, SFRP2,
ADM, GTF2B, PTPRCAP, ANLN, ZNF408, APLNR, MRNIP, NCOA4, PTDSS1, AURKA, RUSC2, MKI67, BPNT2, NFKBIE, TTC27, TROAP, GFRA3, TMEM163, ZNF750, SPRR3, CCT8, PLLP, MPZ, XCL1, GEMIN4,
SLC12A8, ELF4, SLCO6A1, ATG16L1, AQR, GSR, SLC35H1, AIF1, INSIG1, MDK, IL20RA, ADIPOR2, SLC38A9, BACH2, MCRIP2, TMEM160, ATP5F1A, ATRAID, TRAPPC1, TSGA10, TSSC4, RNF20, GPHN, PPP6R3, PPP1R7,
RIPPLY3, NTF4, CYP11A1, TSC22D4, TIMM22, TRMT2A, PRKN, SLC27A4, MTBP, WDR74, BARX2, LAG3, UBASH3A, RABL3, UBA3, BBC3, RPS6, BDKRB2, GPSM3, BLVRA, ABTB2, TINAG, CEPT1, STAT3, TGFB3,
SLC10A6, TBC1D8B, CHURC1, DNMT3B, SEPTIN7, YARS1, ZNF32, ATP6V1E1, ZC3H6, PTX4, METTL22, APOL6, CCT2, QKI, GSK3B, GCNT2, CNTN2, MOG, TEX55, MAML3, TSGA13, SYNJ2BP, KRT26, STAT5A, RNASE2,
RASSF2, FIMP1, TBL1X, BAHCC1, ORC3, IL17RC, SEPHS1, SNX22, CHODL, UTS2, PTK7, EEA1, HSCB, PREP, GABPB2, CIMAP1A, SLC25A35, KPNA1, DNAJB7, SH3BGRL2, HCRTR2, LGALS1, UNC5B, KLHL15, XRN2,
AIFM2, LETMD1, ZNF503, SFMBT2, HECTD2, PLAAT3, DNAJA1, PKIG, SLC22A13, RYK, PALB2, IHO1, ABCA7, FAM217B, CMTM4, CRAT, FGGY, BCL2L11, FAM76B, MYB, MCF2, MAP3K20, ADRA1D, VDR, GSPT2,
SLC12A7, SLC68A1, SLC6A9, WDHD1, SPAG7, ABHD11, RBM19, HDHD3, UTP15, ACSL5, TAF4, KLHL14, ZC2HC1C, NUBPL, ETV6, MRPL4, CRH, FAM170A, TCFL5, ART3, TLE6, KCNG1, PLIN3, CNDP1, ZC3HAV1L,
RRAGC, PRPF18, KXD1, DMWD, SUPT3H, RTKN, NFATC2IP, SELENOV, SGO2, OSGIN1, HSF4, TIPARP, TSPYL5, HPS4, SFRP1, M6PR, HAX1, MICU2, NME5, TMF1, C1orf53, COPS3, PDLIM2, LSAMP, NDUFB2,
S100A16, AVL9, SAMD3, AJUBA, ACOT8, PIH1D1, NDUFAF1, CDC14A, ATP5PB, SEMA3C, SEC16B, HLX, MTAP, DPF2, POU4F1, CDK5RAP1, FSD1, PGLYRP1, ELMOD3, ARHGEF10, ETV3, LDLR, CDC50A, ALOX12, ANKRD33,
TAF1D, GPR45, VPS11, NRCAM, OGFOD3, LYRM9, NOX1, CLDN12, TMEM62, SH3PXD2B, EXTL3, FBXL9P, HARS2, WNT8B, RIMS4, RPL8, NDUFA2, FGF19, ANKRD55, OPTN, GFER, RPAP1, MYO1D, COPS6, CEP57,
CDS2, PHAX, PLXNA3, ABCD4, SHC3, FGB, CST11, MDC1, GLT1D1, SLC39A9, DHRS13, TCEANC2, CCDC83, ITGA3, ZFP82, PLBD2, FRMD4B, STAT1, STIL, IGSF3, ADAMTS16, TRAK1, ACP6, SLC71A1, WASHC1,
RAG2, PLCXD2, TMEM63A, CEP164, LSM14B, LHX4, TRIM24, LHX5, RAB11FIP5, FAM120A, SLC2A5, LRRC10B, ITGA11, DRC10, LRRIQ4, SERINC5, TNS2, PSAT1, UBR4, PKNOX1, MDGA1, TMEM50B, PPP2R1B, STMN4, FRRS1,
CHGA, LAYN, ZNF358, AHCYL1, HEMK2, ANGPTL1, RASSF7, EPHA8, NPDC1, ATP6AP1, CPAP, FGF20, PLK3, ARRDC2, YWHAG, SLC5A7, MRPS2, AKAP6, PCYT1A, G6PD, SLC38A2, GAB1, KANK2, TMUB2, CTF1,
AGBL1, KANK1, HSPD1, AGTR1, CIAO1, EEFSEC, CXCL3, ACADM, GPR150, HDAC9, NECAB2, HSPB1, HMGCS2, ADCY3, MCM3, EIF3F, ESS2, PCM1, ZMAT3, ASPA, PLCE1, BOC, FECH, ESPL1, SLC25A45,
SLC16A5, CASKIN2, ADAM19, ANO2, DBNDD2, KANSL2, PARPBP, SPATA7, ATP6V0A1, GJD2, MCPH1, TMEFF1, MLXIPL, ZNF397, ERCC8, ANKRD46, PPM1A, CEP120, SYT8, DRC2, LMO2, TLR5, TXNDC8, IKBKB, MRPL32,
MARCHF8, ZNF689, PNRC1, SACM1L, AIMP1, IGF2R, KLHL24, BBS10, MRPL54, BIN1, BIN3, SUGP2, CXCR2, TECR, DPYSL4, UTP3, MED4, SEC61G, FAM170B, ADTRP, FRS3, IQCF5, BRD8, PLA2G6, RGS19,
TTLL12, SHH, PLA2G4A, EIF4ENIF1, FJX1, MTCL3, MMAA, MIF, WDR31, ZNF513, PPARG, IDE, PADI2, FRMPD1, TAGLN3, DLX5, LMF1, DTL, FIG4, C10orf90, MYOM2, IFT88, C5AR1, RASGRP3, WNT1,
OXA1L, URGCP, C3orf52, CNIH1, LRP12, KATNBL1, PSMB6, ATRX, KLK6, MAN1B1, BRDT, GATAD1, OLIG2, BEX3, PTAFR, AMBN, SUV39H2, POLR2B, MRPS22, CXCL16, HOXC9, MFSD6, THOC5, SLC38A1, HMGA1,
MGAT5B, TMPRSS5, DRAM2, B4GALNT3, CD80, ETAA1, HES2, YIPF1, PRDM9, OR6S1, ZFP41, CERT1, UGP2, SLC27A2, SLC26A5, GABARAP, C3orf38, GJB5, SHOX2, SELENOP, FOLR2, PLD5, LIG1, SULT4A1, ZMYND8,
CCDC32, UGT2A3, DENND3, POLR1C, LRMDA, HTR2A, SUCLA2, TAAR2, MAPK13, SGMS1, DNAJB12, HOXA9, UCK1, CASS4, RPL6, MPP4, CD300LG, MORC3, SLC10A5, HOXA5, SSPOP, CD5L, SPATA20, ATM, FBXO36,
DHRS9, PTAR1, ITPR3, ARL8A, KCTD5, ATP6V1B2, ADAMTS20, INTS1, LCMT2, CCR6, LSM6, NSUN3, CFAP298, EIF4G2, WDR46, CLYBL, IFT70A, EEF2, ATP11A, ATP2C2, TMEM97, LRRC15, HSD3B2, SKP2, COPB2,
EIF2B4, RIMOC1, ATP1B4, ARHGDIG, SLC18A3, AEN, ZFYVE16, LPAR3, SEMA4A, STAG3, TSHB, PIGL, C1orf174, TCTA, ZNF648, NDRG3, CCDC110, HOXD9, TMEM143, LY75, USO1, BMPR1B, PEX11B, L3HYPDH, STK4,
NDUFAF2, NRG2, GAL3ST4, PNMA5, PRSS56, VAX1, MBP, CYB5R1, RIT1, TFCP2, ATPSCKMT, ABCF1, OMG, CAPG, EIF5, ATAD3A, H3C8, FANCL, MYC, RPS4Y1, CCDC66, PEX5L, IL21, MED31, CBR3,
SPATA22, KCNK13, VPS18, PPP1R16A, TRMT112, ARG1, COP1, SLC25A37, EVA1A, GDF15, DYNC1LI2, ATP8B2, SCARB1, ADAM15, HDLBP, EHF, CASP8AP2, RFT1, SYPL1, SETBP1, EMILIN2, SUMO3, FNBP1, UNC80, DNMT1,
RBM44, MREG, TALDO1, CCDC177, SNAPC4, OAZ2, APAF1, PDPN, CMSS1, NCDN, MTRR, MED23, CD1D, CANT1, FBXO2, CNGB3, NEU1, MR1, GYG1, ZNF628, ZNF251, SRGAP3, P2RX6, DOK4, RTKN2,
ABHD14A, TRMT11, MAST4, RELB, ZNF664, C1orf210, SPMAP2, MEX3A, TLK2, PRSS45P, HMBOX1, CSPP1, JARID2, DNAH11, CLASP1, SNCG, WDR81, PSKH1, MYLK, ZC3H12C, TEX28, DAZAP2, MAP3K6, ME1, BSND,
RNF13, CHRNA7, BDP1, TUBB1, GAB2, CPN2, KCNE2, FRMD4A, ADGRG2, RRM1, WDR41, FCN1, JUN, COX4I1, ADRM1, ARF4, ABCA4, ZBTB48, DTNBP1, UQCR11, UROD, ELAC2, PRKAG1, SDCBP, SLC25A17,
LGR5, HLF, OAT, EMP1, GRM6, DCTN4, FA2H, TPH2, MT-ND3, DOK1, MRPS15, KANK3, G0S2, OR13C8, HOXB6, ZFC3H1, VPS26C, A4GALT, ZNF518A, AKNA, CAPN3, PLAA, CSF1, DPYSL5, ZSWIM2,
MAP4K2, TBXA2R, ERAS, CNGA4, NFAM1, SRD5A3, MED12, LMO7, EHD4, CATSPER3, MALL, TXNIP, LMTK1, VARS2, GNG3, RAB3IP, HOXA4, TAT, DNMT3A, FOSL1, P2RY10, CLHC1, OCM, FAM193A, BLOC1S1,
ELP3, EXOG, LOC101929469, F7, OPN1LW, EEF1A1, USP54, PRDM10, HSP90AB1, TRIM25, ESYT1, LOC101928991, CMTM5, VNN1, ARFGEF1, TBC1D4, CEP43, EML1, DSC1, SYS1, MDFIC, TUBGCP4, DNAI3, AIRE, PSMA6,
SGK1, TPRKB, SLC45A1, CTLA4, PSMD13, EFHD1, NDNF, IP6K1, LAT, MMP11, CPXM2, AGTR2, CPA6, SNRNP35, SYT13, TRIM16, SLAMF9, FBXO3, ADGRL2, VPS37B, FLVCR2, FRMD6, S100B, OR52L1, SYCE1,
TCAF2, STEAP2, BCL2L12, DDX59, ERGIC1, GTF3C6, CYP27A1, B4GALNT2, ASB6, TMT1A, CCER1, WNT2B, RND3, TSLIG1, KCP, CER1, ATP10B, MRPS18A, BECN1, BBS7, GSN, SNURF, CFAP20, PIEZO1, CCDC13,
SDHD, MAG, TRPV1, THUMPD2, ITPK1, ELMO3, CPEB3, CNTD1, TMEM11, EI24, PPP1CA, TESK1, DNAH10, GP1BB, MAFG, STRAP, XYLT2, CPT1A, IRF1, RABGAP1, GRHL2, MCCC1, UBXN11, FOXD3, GRN,
ANKS1A, MAEA, LGALS9B, KMO, SORD, EIF2S2, ENDOG, TPD52L2, MOBP, TMLHE, C1QTNF6, KNSTRN, RAD17, ENDOD1, RBM38, SIRT2, HACD1, MRPL22, EPHA10, RHOG, SYNC, RPL26, MSH5, IFT46, PMPCA,
TMED4, VEGFB, ACSL1, NOL3, HDAC8, ISLR2, SETD5, HS6ST1, OSBPL2, OBI1, HNF1A, ECHS1, AOX1, TMEM185B, HGH1, EMD, SPOCK2, UGT8, CSDE1, SLC25A5, DNTTIP1, SUPT5H, OSTM1, MGST3, TSHZ2,
ZNF280C, MYOT, HS3ST1, BMP5, TYR, JUNB, SLF1, PDGFD, KLF7, KCNJ16, RMND5A, MSRB2, GPRIN2, AKAP12, PACS2, PRRX2, CYP4F8, TMBIM1, PRKCA, SSR4, SMIM14, CSK, GNAT1, SLC26A8, TUBB4A,
ZNF688, RBBP4, C18orf54, VRTN, SPATA3, SEPTIN4, NDRG2, SOX8, PRORP, SEC24A, PABPC5, ITSN2, QDPR, HAPLN2, LHFPL1, KAT8, GTF2A2, GBE1, MYRF, IQSEC3, ATG5, UBFD1, OR4C45, MCTP1, CCNDBP1,
EXOSC3, YWHAZ, EGLN3, KCNA1, APBB2, NYAP1, HGS, YWHAQ, ASB2, MAGEB5, TRIB3, PDE7A, ADAMTSL2, MEIS3, CTH, DMBX1, TIGAR, PXN, C9orf40, LYNX1, NEGR1, WT1, RIN2, AKAP11, C1QTNF9B,
NRF1, HACD4, EMC9, LEPROT, PLET1, TTC39A, IQCK, SOX11, ENPP6, PTPN5, NAA80, KLHL12, CEP126, KLC2, ACYP2, C1orf50, TEDC2, TBX6, ELOC, PIGP, SACK1E, DHRS7, BIVM, KIF23, IRAK3,
TFAP2D, IL40, GPR62, TRIM63, RRP7A, DTD1, AWAT1, SHQ1, CEACAM1, POU4F3, MRPL19, CYP51A1, SLC8B1, ZSCAN22, MOGAT1, TEFM, SUSD2, TNFRSF12A, TIMM23, C2orf42, MPZL3, MROH6, OVCA2, COL11A1, IMPDH1,
NME2, TMC4, MAP4K4, FSD2, SAXO1, DDX3X, IL17RD, TEX10, IFT54, DNAJC27, PLCD4, MBD3, NXPE2, CA8, PLP1, RANGAP1, GNA13, VPREB3, KLHDC2, RAP2C, CYP2C9, BMX, USP35, PCBP3, ASPHD2,
LIPT2, DNAAF5, KLC4, PDLIM7, NAA10, NDRG1, CFAP418, LRRC34, YWHAH, LRP2BP, CD3E, SEC23IP, ZNF567, REEP1, PDHA1, ANKH, OPN4, FCER1A, NDUFC1, KCNJ8, PATL2, CEP162, CCDC43, LONP1, VCPIP1,
LRRC3B, NIM1K, C3, GFRA1, SEZ6L2, SLC26A1, SHMT2, IL2RB, CDCA4, FNDC5, RAB3GAP2, TGIF2LX, VARS1, BCKDHB, IRF9, PIAS4, TNFRSF13B, ODF2L, ZNF786, TAS2R1, GBX2, TEX36, SLC4A8, ACTR2, GTSE1,
P3H1, NUDT19, SNX8, ALG9, GDI2, IRAK4, CACNB3, LRRC8A, PTDSS2, INPP5F, TSPAN6, ZNF559-ZNF177, PRPF8, NEIL2, TRAF3, LSM12, RAC2, PLAUR, GPR6, RHBDF2, C5orf63, KDM4B, RNASEH2A, CATSPER2, MAPK12,
GK5, ENKD1, HK1, PDCL, PLEKHH1, GABRA6, PDGFA, SOAT2, MYH7, ANKFN1, SPDL1, FMC1, SHISAL2B, SOS1, IKZF2, PATZ1, KEAP1, RHCG, SH3BP5L, NUFIP1, RPL7A, FAM89B, AHNAK2, DAP3, CCHCR1,
FTO, WNT7B, CADM4, RNF103, PROS1, TPPP3, PIF1, CDKN1A, PELO, HELZ, TTBK2, BOP1, ZNF385B, CHST10, GABRG1, COA3, FBXO28, SEMA5B, PRUNE2, SERPINB1, AQP9, TMPRSS11F, NR3C2, CTSS, LIM2,
THOC2, LPAR1, ARHGEF17, AGO2, RER1, CRK, PCF11, SGPP1, MAGEB1, GPN3, TBX10, GPR171, SLC25A27, OSCP1, SH2D3C, TADA3, CDR2, CPB1, ADHFE1, MTCH1, LGALS8, ABHD10, MAPRE1, EOMES, OR52D1,
NACA, PHLDB1, PTGER3, SEMA4D, XK, SLC20A1, COL6A2, GDAP2, ZDHHC13, NEURL4, APEH, ZNF174, RBP2, DUT, RAB29, EPS15L1, EEF1D, SEMA6A, SNX32

Low expression (227):
KCNK4, ZC3H10, TIMMDC1, EXT2, PTEN, ALDH7A1, TRIM17, CSRP2, BKGD, CREB3L4, PSMA1, LAMC3, AVEN, LCAT, LDB2, TACC3, FZD7, TMEM167B, SUZ12, FAM161B, CABP5, ASGR2, ELP6, MRPS16, RPE,
ITM2C, COL9A2, HSD17B12, KCTD12, SH3D19, MPP2, PSD3, MARK3, ARMCX6, PAPOLG, RASSF10, ETF1, DRC1, MTA2, RPTOR, PIP5K1C, FKBP11, ARK2N, RBM12, PTPN13, RAC1, RPL22, SMIM24, YBX3, KIF3B,
SLCO2B1, RSL1D1, MRPL16, LUC7L3, LRRC2, SLC26A11, TRIM6, SORCS3, METTL25B, VSIG4, H4C16, MICOS13, CD37, CSRNP3, MINDY2, MTA1, B9D2, CHTF8, SLC25A36, RNF114, GGA1, DMRTB1, ANKRD53, PAPSS2, SENP6,
MAP3K21, PPA2, POLR3D, SH2D5, ZNF658, ARHGEF25, KLHDC9, CAVIN3, FAM81A, ZNF692, CLBA1, SNX2, MAPKAPK5, NEUROD2, PPP1R3C, PSORS1C2, PUM2, CNIH4, RBM8A, PROK2, CALHM2, ANTXR2, GPR39, SEMA6B, TOGARAM2,
ZFP28, PARP6, CCDC169-SOHLH2, WDR82, CREB3L2, DEF8, EIF3C, PHF1, AEBP2, CHST1, XPO6, SIKE1, MMP12, SH2D6, CCDC89, CTU1, GNAQ, IFIT2, BCO1, BBS9, TOE1, FYRD1, CPOX, CPPED1, CYTH1,
C15orf40, SLFN12L, KLHL3, DSN1, RGS12, MPHOSPH6, HSBP1, BRWD3, PROM2, NFKBIZ, TMEM222, CHL1, ZDHHC14, B3GAT1, TIA1, SELENOS, SNX30, ATP6V0D1, TMEM116, RNF145, CDK5R2, NDUFA5, SPRY2, CACUL1, CDK5RAP3,
DGKH, MNT, ARFGAP1, ZNF436, POLR3H, CFAP95, HCFC2, ZNF416, SLC25A19, CHPF2, ACAD8, CARS1, SIMC1, PIK3IP1, TOP1MT, BRK1, ZGPAT, CES3, RFC1, DNAJA3, TCOF1, VASN, FLOT1, NABP1, BRI3BP,
MTARC1, PRCC, SLC35G6, ELK4, IQCC, TBCB, TMEM17, ADIPOQ, TBPL2, SACK1G, HSPE1, INTS13, GOLT1B, PRDM11, CYBB, OCEL1, KCNK16, PIK3R2, MBOAT2, FURIN, JAK2, ETV1, ATRIP, CXXC1, ZNF236,
MOB3C, NELFB, DDX18, MAK16, ACTG1, GRM4, IMP4, MYO9A, GDF1, MCCC2, SNX25, EZH1, CPS1, COPS7B, CFAP410, XRCC1, ACOT2, CSNK1A1, BRIP1, TTC23L, GRK6, EPHA5, KCNK2, RNF121, RPS3,
BCL7A, WDR83
